Gene list: ophthalmoplegia
Species: Homo sapiens
Database: Harmonizome dataset HPO Gene-Disease Associations
Link: http://compbio.charite.de/hpoweb/showterm?id=HP:0000602
Set type: phenotype
Association: gene-phenotype associations by mapping disease genes to disease phenotypes
Measurement: association by data aggregation

Genes (58):
ACADS, ACTA1, ADA2, APTX, ATXN1, ATXN2, ATXN3, ATXN7, BCS1L, BIN1, COX10, COX15, DNA2, DNM2, EARS2, FA2H, FOXRED1, GBA1, HRAS, KIF21A, KRAS, MGME1, MTM1, MTRFR, NDUFA10,
NDUFA12, NDUFA2, NDUFA9, NDUFAF2, NDUFAF6, NDUFS3, NDUFS4, NDUFS7, NDUFS8, OPA1, PHOX2A, PIEZO2, POLG, POLG2, ROBO3, RRM2B, RYR1, SALL4, SDHA, SELENON, SLC19A3, SLC25A4, SLC52A3, SLC9A6, SPEG,
STUB1, SUCLA2, SURF1, TPM3, TUBB3, TWNK, TYMP, VARS2
